Organism: Homo sapiens
Source: miEAA, NPInter mature

microRNAs (2):
hsa-miR-299-3p, hsa-miR-339-5p

microRNA set: RP11-303E16.3
